# GOBP_NEGATIVE_REGULATION_OF_CELL_COMMUNICATION

Organism: Homo sapiens
Source: MSigDB 2026.2.Hs, GO biological process

negative regulation of cell communication

Members (1493):
AARS1, AARS2, ABCA7, ABCC8, ABHD17A, ABHD8, ABL2, ACAA2, ACE2, ACHE, ACKR3, ACKR5, ACOD1, ACP4, ACTN3, ACVR1, ADA, ADAM17, ADAMTS12, ADAMTSL2, ADCY8, ADGRG3, ADIPOQ, ADIPOR1, ADM,
ADNP, ADORA1, ADRA2A, ADRA2C, ADRB2, AGER, AGRP, AGT, AGTR2, AHSG, AIDA, AIM2, AJUBA, AKT1, AKT1S1, AKT2, AKT3, ALPK2, AMBP, AMER1, AMER2, AMFR, ANGPT1, ANXA4, APC,
APC2, APCDD1, APCDD1L, APELA, APLN, APLNR, APLP1, APOA1, APOD, APOE, APP, APPL1, AR, ARC, ARF1, ARG1, ARHGAP12, ARHGAP17, ARHGAP22, ARHGAP24, ARHGAP25, ARHGAP29, ARHGAP30, ARHGAP35, ARHGAP44,
ARHGAP45, ARHGEF2, ARID4A, ARID4B, ARMC10, ARR3, ARRB1, ARRB2, ARRDC1, ASAH2, ASIP, ASPN, ASXL1, ATAD1, ATAD3A, ATAD5, ATF3, ATF4, ATF6B, ATM, ATP2B4, ATXN3, ATXN3L, AURKB, AVP,
AVPR1A, AXIN1, AXIN2, AZI2, BAG5, BAK1, BAMBI, BANF1, BANK1, BCHE, BCL2, BCL2L1, BCL2L12, BCL3, BCL9L, BDNF, BECN2, BEND6, BFAR, BICC1, BICD1, BIRC6, BIRC7, BIRC8, BLVRB,
BMAL1, BMP2, BMP4, BMP5, BMP7, BMP8A, BOK, BPIFB1, BRAP, BRCA1, BRD4, BRMS1, BRMS1L, BTRC, C12orf43, C1QBP, C1QTNF3, CA3, CACTIN, CADM4, CALCA, CALM1, CALR, CARD16, CARD19,
CARD8, CARTPT, CASP8, CASTOR1, CASTOR2, CASTOR3P, CAV1, CAV3, CBFA2T2, CBL, CBLB, CBLC, CBLN1, CBY1, CCAR2, CCDC125, CCDC22, CCDC3, CCDC88C, CCL5, CCN3, CCNC, CD109, CD160, CD200,
CD22, CD274, CD2AP, CD300A, CD300LF, CD38, CD44, CD5, CD72, CD74, CDH3, CDK12, CDK3, CDK5RAP3, CDKN2D, CDON, CEACAM1, CER1, CFLAR, CGNL1, CHAC1, CHD8, CHGA, CHMP6, CHORDC1,
CHP1, CHRD, CHRDL1, CHRDL2, CHRNA10, CHRNA7, CHRNA9, CIB1, CIDEA, CILP, CISH, CIT, CITED1, CLEC12B, CLOCK, CLU, CNKSR3, CNOT1, CNOT2, CNOT7, CNOT9, CNR2, COLQ, CPNE1, CPTP,
CREB3, CREB3L1, CREBRF, CRHBP, CRIM1, CRKL, CRTC3, CRY1, CRY2, CRYBA1, CSF2, CSK, CSNK1A1, CSNK1A1L, CSNK1E, CSNK2A1, CSNK2A2, CTBP1, CTLA4, CTNNB1, CTNNBIP1, CTNND1, CUL3, CUL7, CX3CL1,
CX3CR1, CXCL12, CXCL8, CXXC4, CYLD, CYP26A1, CYP26B1, CYP26C1, CYRIB, DAB2, DAB2IP, DACT1, DACT2, DACT3, DAG1, DAND5, DCN, DCST1, DDIAS, DDIT3, DDIT4, DDIT4L, DDRGK1, DDX3X, DEFB114,
DEFB118, DEPDC5, DEPTOR, DGKD, DGKG, DGKZ, DHX58, DICER1, DKK1, DKK2, DKK3, DKK4, DKKL1, DLC1, DLG1, DLG4, DLG5, DLK1, DLK2, DLL1, DLL3, DLL4, DLX1, DNAJA1, DNAJA3,
DNAJB9, DRAXIN, DRD2, DRD3, DSG3, DUSP1, DUSP10, DUSP13B, DUSP16, DUSP19, DUSP2, DUSP22, DUSP26, DUSP29, DUSP3, DUSP4, DUSP5, DUSP6, DUSP7, DUSP8, DUSP9, DYRK1A, DYRK2, DYRK3, EDN1,
EGFL7, EGFR, EGLN1, EGR1, EID2, EIF3A, EIF4E2, EMD, EMILIN1, ENDOG, ENG, ENO1, ENPP1, ENPP3, ENTREP1, EPHA4, EPHA5, EPHA7, EPHB2, EPM2A, EPN2, EPO, ERBB3, ERBIN, ERFE,
ERRFI1, ESR1, EZH2, EZR, F2RL1, FAF1, FAIM, FAIM2, FAM120A, FAM3D, FAM89B, FBLN1, FBN1, FBN2, FBP1, FBXL2, FBXO7, FBXW7, FBXW8, FCGR2B, FCRL3, FERMT1, FFAR4, FGA, FGB,
FGF2, FGF23, FGG, FGL1, FHL2, FKBP1A, FKBP1B, FKBP5, FKTN, FLCN, FMR1, FNIP1, FNIP2, FOXH1, FOXJ1, FOXM1, FOXO1, FOXP1, FRMD8, FRMD8P1, FRZB, FST, FSTL3, FUZ, FXN,
FYN, FZD1, FZD6, FZD9, G2E3, GABARAP, GABBR1, GABRA4, GABRB1, GABRB2, GABRB3, GABRG2, GAS6, GATA1, GATA2, GATA4, GBA1, GBP1, GBP7, GDF15, GDF3, GDNF, GDPD5, GGNBP2, GHITM,
GIGYF2, GIPR, GIT1, GJA1, GLI1, GLI3, GLIS2, GLRA1, GMIP, GNAI1, GNAI2, GNAO1, GNAQ, GNAZ, GPATCH3, GPC1, GPC3, GPER1, GPR108, GPR155, GPR161, GPRASP1, GPRC5A, GPS2, GPX1,
GRAMD4, GRB10, GRB14, GREM1, GREM2, GRID2, GRIK2, GRIK3, GRINA, GRK1, GRK2, GRK3, GRK4, GRK6, GRK7, GRM5, GRP, GSK3A, GSK3B, GSTP1, GTF2H2, H2BC11, HACD3, HADH, HAPSTR1,
HCRT, HDAC1, HDAC2, HDAC3, HDAC7, HECW1, HEG1, HERC4, HERPUD1, HEY1, HEY2, HEYL, HGF, HGS, HHEX, HHIP, HIC1, HIF1A, HIF1AN, HIPK2, HIPK3, HLA-G, HMGA2, HMGXB4, HMOX1,
HOMER2, HOMER3, HRG, HSPA1A, HSPA1B, HSPA5, HSPA8, HSPB1, HSPG2, HTR2A, HTRA2, HTRA3, HTRA4, HTT, HUWE1, HYAL2, HYOU1, ICAM1, IFI16, IFI35, IFI6, IFT122, IGBP1, IGF1, IGF1R,
IGFBP1, IGFBP2, IGFBP3, IGFBP4, IGFBP5, IGFBP6, IGSF1, IKBKG, IL10, IL11, IL11RA, IL12A, IL12B, IL17RD, IL1A, IL1B, IL1R1, IL1R2, IL1RAP, IL1RN, IL2RG, IL36RN, IL37, IL6, IL6ST,
IL7, IL7R, ING1, ING2, INHA, INHBA, INHBB, INPP5A, INPP5D, INPP5E, INPP5K, INPPL1, INS, INSIG1, INSIG2, INTS9, INVS, IQSEC2, IRAK1, IRAK2, IRAK3, IRGM, IRS1, ISG15, ISL1,
ITCH, ITFG2, ITGA1, ITGA3, ITGA6, ITGAV, ITGB1BP1, ITPR1, ITPRIPL1, JADE1, JAGN1, KANK1, KANK2, KCNB1, KCNJ11, KCNK9, KCNQ4, KCTD1, KCTD10, KCTD13, KCTD21, KCTD6, KDM1A, KICS2, KIF26A,
KIF7, KLF4, KLF7, KLHL31, KLK14, KPTN, KREMEN1, LACRT, LAG3, LAMP2, LAPTM5, LATS1, LATS2, LAX1, LBH, LDLRAD4, LEMD2, LEMD3, LEP, LEPROT, LFNG, LGALS3, LGMN, LGR4, LIF,
LILRA2, LILRA4, LILRB2, LILRB4, LIMD1, LINC01134, LMBR1L, LMO3, LPAR1, LPXN, LRP1, LRP2, LRP4, LRPAP1, LRRC14, LRRC32, LRRC7, LRRK2, LTF, LYN, LYPLAL1, LZTR1, LZTS2, MAD1L1, MAD2L1BP,
MAD2L2, MAGEA1, MAGEA3, MAGI2, MAP2K1, MAP2K3, MAP2K5, MAP3K20, MAPK14, MAPK3, MAPK7, MAPK8IP1, MAPK8IP2, MAPKAP1, MAPKAPK5, MAPKBP1, MAPT, MARCHF5, MARCHF7, MARK3, MARVELD3, MAZ, MBIP, MCC, MCL1,
MDFI, MDGA1, MDGA2, MDK, MDM2, MDM4, MECOM, MEFV, MEGF8, MEN1, MESP1, MEST, METTL3, MFHAS1, MFN2, MGRN1, MICOS10-NBL1, MIDN, MIF, MINAR1, MIOS, MIR1-1, MIR100, MIR101-1, MIR103A1,
MIR106A, MIR107, MIR1224, MIR125A, MIR125B1, MIR1271, MIR130A, MIR132, MIR133A1, MIR133B, MIR135A1, MIR138-1, MIR140, MIR141, MIR142, MIR145, MIR146A, MIR149, MIR152, MIR15A, MIR15B, MIR16-1, MIR17, MIR181A2, MIR181B1,
MIR185, MIR18A, MIR195, MIR199A1, MIR199B, MIR19A, MIR19B1, MIR200B, MIR200C, MIR203A, MIR204, MIR205, MIR206, MIR20A, MIR21, MIR210, MIR212, MIR214, MIR218-1, MIR221, MIR222, MIR223, MIR23A, MIR24-1, MIR26A1,
MIR26B, MIR27A, MIR27B, MIR29A, MIR29B1, MIR29C, MIR302B, MIR302C, MIR30C2, MIR323A, MIR329-1, MIR340, MIR342, MIR34A, MIR34B, MIR34C, MIR361, MIR365A, MIR372, MIR373, MIR375, MIR376C, MIR424, MIR449A, MIR4691,
MIR483, MIR490, MIR497, MIR498, MIR503, MIR508, MIR519A1, MIR519D, MIR520C, MIR573, MIR665, MIR708, MIR766, MIR874, MIR885, MIR9-1, MIR92A1, MIR92B, MIR93, MIR98, MIR99A, MIRLET7A1, MIRLET7B, MIRLET7C, MIRLET7E,
MIRLET7F1, MIRLET7G, MISO1, MKRN2, MLLT3, MLXIPL, MMP12, MMP14, MMP3, MMP9, MMRN2, MOB4, MOCS2, MORN3, MOSMO, MPIG6B, MPV17L, MRAP, MRAP2, MSTN, MTMR4, MTNR1B, MTOR, MUC1, MUL1,
MVP, MYC, MYOC, MYOCD, MYOZ1, MYOZ2, NAIP, NBL1, NCK1, NCK2, NCLN, NCOA2, NCOR1, NCOR2, NDRG4, NDUFC2, NECAB2, NEDD4, NEURL1, NF1, NF2, NFATC1, NFATC4, NFE2L2, NFKBIA,
NFKBIE, NFKBIL1, NHERF1, NHSL2, NKD1, NKD2, NKIRAS1, NKIRAS2, NKX2-1, NKX2-5, NKX3-1, NLK, NLRC3, NLRC5, NLRP12, NLRP2, NLRP2B, NLRP3, NLRP6, NLRX1, NMB, NME5, NMI, NMU, NOC2L,
NODAL, NOG, NOL3, NOMO1, NOMO3, NONO, NOP53, NOS3, NOTCH1, NOTUM, NPC1, NPFF, NPHP3, NPHP4, NPLOC4, NPPA, NPRL2, NPRL3, NPVF, NPY2R, NPY5R, NR0B1, NR1D1, NR1H2, NR1H3,
NR1H4, NR2F2, NR4A2, NRARP, NRG1, NRP1, NUP62, NXN, OAS1, OAS3, OGT, OPA1, OPRK1, OPRM1, OSM, OTOP1, OTUD3, OTUD4, OTUD5, OTUD7B, OVOL2, OVOL3, P2RX7, PADI2, PALM,
PALM3, PAQR3, PARK7, PARL, PARP1, PARP10, PARP14, PBLD, PCBP2, PDCD1, PDCD1LG2, PDCD4, PDCD6, PDE10A, PDE11A, PDE1A, PDE1B, PDE1C, PDE2A, PDE3A, PDE3B, PDE4A, PDE4B, PDE4C, PDE4D,
PDE5A, PDE6A, PDE6B, PDE6C, PDE7A, PDE7B, PDE8A, PDE8B, PDE9A, PDPK1, PEA15, PEBP1, PEG10, PELI1, PELI2, PELI3, PENK, PER1, PF4, PFDN5, PHACTR4, PHB1, PHF14, PHIP, PHLDA3,
PHLPP1, PHPT1, PIAS1, PIAS2, PIAS3, PIAS4, PIBF1, PICK1, PID1, PIK3CB, PIK3IP1, PIK3R2, PIM3, PIN1, PINK1, PIP4K2A, PIP4K2B, PIP4K2C, PIP5KL1, PKIA, PLAUR, PLD3, PLEK, PLEKHA1, PLIN5,
PLK2, PLK3, PMCH, PMCHL2, PMEPA1, PP2D1, PPARA, PPARG, PPEF1, PPEF2, PPIA, PPIF, PPM1A, PPM1B, PPP1R10, PPP1R15A, PPP1R15B, PPP2CA, PPP2CB, PPP2R1A, PPP2R3A, PPP3CA, PPP5C, PPP6C, PPT1,
PRAME, PRAP1, PRDM15, PRDM16, PRELID1, PREX1, PREX2, PRICKLE1, PRKAA1, PRKAA2, PRKACA, PRKACB, PRKAR1A, PRKAR1B, PRKAR2A, PRKAR2B, PRKCA, PRKCB, PRKCD, PRKCQ, PRKCZ, PRKDC, PRKN, PRMT1, PRMT2,
PRMT2IP, PRMT5, PRNP, PRRT1, PSCA, PSENEN, PSMD10, PSMD9, PSME3, PTCH1, PTCH2, PTEN, PTGIR, PTGS2, PTPN1, PTPN11, PTPN12, PTPN18, PTPN2, PTPN22, PTPN3, PTPN6, PTPRC, PTPRE, PTPRJ,
PTPRO, PTPRR, PTPRS, PTPRT, PTPRU, PTTG1IP, PVRIG, PXDN, PYCARD, PYCR1, PYDC1, PYDC2, PYDC5, QARS1, RAB11FIP1, RAB11FIP3, RAB11FIP5, RAB13, RAB23, RAB7A, RAB7B, RACK1, RAD54B, RANBP9, RASA2,
RASA3, RASA4, RASA4B, RASAL1, RASAL3, RASGRF1, RASIP1, RB1, RBBP4, RBBP7, RBM12, RBMS3, RBPMS2, RBX1, RCAN1, RELA, REST, RFFL, RGS1, RGS13, RGS14, RGS16, RGS17, RGS18, RGS19,
RGS2, RGS20, RGS21, RGS4, RGS5, RGS7, RGS8, RHOH, RIOK3, RIPK1, RIPOR1, RIPOR2, RITA1, RNF113A, RNF115, RNF125, RNF126, RNF152, RNF167, RNF170, RNF213, RNF34, RNF39, RNF43, ROBO1,
RORA, RPGRIP1L, RPS6KA1, RPS6KA6, RPS6KB1, RUBCN, RUVBL2, SAG, SAMHD1, SAP130, SAP30, SAP30L, SAR1A, SAR1B, SARM1, SBNO1, SCAI, SCG2, SCRT2, SCYL2, SDHAF2, SEC13, SEC14L1, SEH1L, SELENOS,
SEMA6A, SERPINE1, SESN1, SESN2, SESN3, SFRP1, SFRP2, SFRP4, SFRP5, SH2B3, SH2D1A, SH3BP1, SH3BP4, SH3GL2, SH3RF1, SH3RF2, SHANK2, SHANK3, SHISA2, SHISA6, SIAH2, SIGIRR, SIKE1, SIN3A, SINHCAF,
SIRPA, SIRT1, SIRT3, SIRT4, SIRT7, SIVA1, SKA1, SKA3, SKI, SKIL, SKOR1, SKOR2, SLA2, SLAMF1, SLC24A1, SLC24A2, SLC24A4, SLC25A5, SLC27A4, SLC2A10, SLC35F6, SLC39A8, SLC6A4, SLC8A1, SLC8A3,
SLIT2, SLIT3, SLMAP, SMAD3, SMAD4, SMAD5, SMAD6, SMAD7, SMARCA4, SMIM30, SMPD1, SMPDL3A, SMPDL3B, SMURF1, SMURF2, SNAI1, SNAI2, SNCA, SNIP1, SNX25, SNX5, SNX6, SOCS1, SOCS2, SOCS3,
SOCS4, SOCS5, SOD2, SORCS2, SORL1, SOST, SOSTDC1, SOX10, SOX13, SOX17, SOX2, SOX30, SOX9, SPAAR, SPART, SPI1, SPRED1, SPRED2, SPRED3, SPRY1, SPRY2, SPRY3, SPRY4, SPSB3, SQSTM1,
SRC, SRMS, SRRM3, STAMBP, STAP1, STAT1, STAT2, STAT3, STAU2, STING1, STK11, STK25, STK3, STK38, STK4, STMN3, STRAP, STRIP1, STRIP2, STRN3, STRN4, STUB1, STXBP1, STYXL2, SUDS3,
SUFU, SULF1, SULF2, SYNGAP1, SYNJ2BP, SYT4, SYVN1, SZT2, TACR2, TAF1, TAF3, TAF9, TAF9B, TANK, TAOK3, TARBP2, TAX1BP1, TAX1BP3, TBC1D7, TBK1, TBX18, TCF21, TCF7L2, TCIM, TERT,
TET1, TGFB1, TGFB2, TGFBR1, TGFBR3, THBS1, THEM4, THY1, TICAM2, TIFAB, TIPE1, TKFC, TLE1, TLE2, TLE3, TLE4, TLE5, TLE6, TLE7, TLR4, TLR6, TMBIM1, TMBIM6, TMC8, TMEM127,
TMEM131L, TMEM14A, TMEM161A, TMEM170B, TMEM196, TMEM278, TMEM53, TMEM64, TMEM88, TMSB4X, TNF, TNFAIP1, TNFAIP3, TNFAIP6, TNIP1, TNIP3, TNS2, TP63, TPBG, TPBGL, TPT1, TPT1P8, TRABD2A, TRABD2B, TRAF1,
TRAIP, TRAP1, TREM2, TREX1, TRIAP1, TRIB1, TRIB3, TRIM11, TRIM15, TRIM28, TRIM31, TRIM32, TRIM33, TRIM39, TRIM40, TRIM59, TRIM60, TRIM65, TSC1, TSC2, TSG101, TSKU, TSPAN15, TSPAN6, TSPO,
TTLL12, TULP3, TWIST1, TXNDC12, TYRO3, UACA, UBAC2, UBASH3A, UBASH3B, UBE2D1, UBE2D3, UBE2N, UBE2W, UBE3A, UBQLN1, UBQLN2, UBR1, UBR2, UBR5, UCHL1, UCMA, UCN, UCN2, UCP2, UFD1,
UFL1, UNC5B, URI1, USP10, USP15, USP18, USP20, USP25, USP49, USP7, VASN, VCP, VEGFA, VEPH1, VGLL4, VHL, VPS11, VPS18, VPS25, VWC2, VWC2L, WDR24, WDR59, WDR91, WFIKKN1,
WFIKKN2, WFS1, WIF1, WNK1, WNK2, WNT1, WNT11, WNT16, WNT4, WNT5A, WTIP, WWC1, WWC2, WWC3, WWOX, WWP2, WWTR1, XBP1, XIAP, YAP1, YBX3, YJU2, YTHDF2, YTHDF3, YWHAB,
YWHAE, YWHAG, YWHAZ, ZBTB7A, ZC3H12A, ZDHHC12, ZDHHC18, ZFYVE28, ZGPAT, ZMYND11, ZNF366, ZNF385A, ZNF451, ZNF653, ZNF675, ZNFX1, ZNRF3, ZNRF4

Exact source: GO:0010648
